Alzheimer's disease 9
Caenorhabditis elegans, Alliance of Genome Resources disease annotations

An Alzheimer's disease that has material basis in heterozygous mutation in the ABCA7 gene on chromosome 19p13.3.

Identifier: DOID:0111364
Synonyms: ABCA7-related condition; AD9; Alzheimer's disease 9, late onset; Alzheimer disease 9; Alzheimer disease 9, late-onset
Parent terms: is a autosomal dominant disease; is a Alzheimer's disease
Evidence codes: IEA electronic annotation

Associated genes (1):
- abt-2 (ABC transporter domain-containing protein): implicated via orthology, IEA based on ABCA7 (Hsa)
